Organism: Danio rerio
Source: Alliance of Genome Resources disease annotations
Evidence codes: IEA electronic annotation

Associated genes (1):
- hspd1 (heat shock protein family D (Hsp60) member 1): implicated via orthology, IEA based on HSPD1 (Hsa)

Disease: hypomyelinating leukodystrophy 4
A hypomyelinating leukodystrophy characterized by autosomal recessive inheritance of hypotonia, nystagmus, psychomotor developmental delay, and severe hypomyelinating leukoencephalopathy that has material basis in homozygous mutation in the HSPD1 gene on chromosome 2q33.
Identifier: DOID:0060789
Synonyms: HLD4; MITCHAP60 disease; mitochondrial HSP60 chaperonopathy; Pelizaeus-Merzbacher-like disease due to HSPD1 mutation
Parent terms: is a autosomal recessive disease; is a hypomyelinating leukodystrophy; is a mitochondrial metabolism disease
